Organism: Homo sapiens
Source: GenCC gene-disease validity submissions

Genes (1):
- KCNV2 (potassium voltage-gated channel modifier subfamily V member 2): strong (autosomal recessive, Labcorp Genetics (formerly Invitae)) PMID:16909397 PMID:18235024; supportive (autosomal recessive, Orphanet) PMID:16909397 PMID:18235024; strong (autosomal recessive, PanelApp Australia) PMID:16909397 PMID:18235024; definitive (autosomal recessive, G2P) PMID:16909397 PMID:19952985

Disease: cone dystrophy with supernormal rod response
Identifier: MONDO:0012475
